# L-serine-phosphatidylcholine phosphatidyltransferase activity (GO:0106258)

Organism: Mus musculus
Source: miEAA, GO Annotations indirect mature

microRNAs (12):
- mmu-miR-467g
- mmu-miR-466d-3p
- mmu-miR-466o-3p
- mmu-miR-466e-3p
- mmu-miR-466a-3p
- mmu-miR-687
- mmu-miR-466p-3p
- mmu-miR-466b-3p
- mmu-miR-297b-3p
- mmu-miR-466m-3p
- mmu-miR-466c-3p
- mmu-miR-1b-5p
